Organism: Homo sapiens
Source: miEAA, miRWalk GO mature

microRNAs (40):
hsa-let-7d-5p, hsa-miR-92b-3p, hsa-miR-181a-5p, hsa-miR-629-3p, hsa-miR-124-3p, hsa-miR-25-3p, hsa-miR-192-5p, hsa-miR-21-5p, hsa-miR-196a-5p, hsa-miR-877-5p, hsa-miR-181d-5p, hsa-miR-92a-3p, hsa-let-7e-5p, hsa-miR-34a-5p, hsa-miR-320a-3p, hsa-miR-615-3p, hsa-miR-26b-5p, hsa-miR-130b-5p, hsa-miR-331-3p, hsa-miR-378a-3p, hsa-miR-421, hsa-let-7f-5p, hsa-miR-18a-5p, hsa-miR-16-5p, hsa-miR-99a-5p,
hsa-miR-99b-5p, hsa-miR-1229-3p, hsa-let-7b-5p, hsa-miR-125a-3p, hsa-miR-335-5p, hsa-miR-106b-5p, hsa-miR-186-5p, hsa-let-7g, hsa-miR-877-3p, hsa-miR-505-5p, hsa-miR-484, hsa-miR-215-5p, hsa-let-7g-5p, hsa-miR-744-5p, hsa-miR-98-5p

microRNA set: GO0048027 mrna 5 utr binding
